Organism: Mus musculus
Source: miEAA, miRTarBase mature

microRNAs (6):
- mmu-miR-329-3p
- mmu-miR-362-3p
- mmu-miR-466f-3p
- mmu-miR-466i-3p
- mmu-miR-467f
- mmu-miR-669f-3p

microRNA set: Mcam
